Organism: Candida albicans SC5314
Source: Gene Ontology annotations
Aspect: cellular component
Evidence codes: IBA biological aspect of ancestor

Genes annotated directly: part of, IBA (4):
- BRF1
- CAALFM_CR02970CA (TFIIH/NER complex ATPase/helicase subunit)
- SUA71
- SUA72 (Sua72p)

GO term: transcription preinitiation complex
A protein-DNA complex composed of proteins binding promoter DNA to form the transcriptional preinitiation complex (PIC), the formation of which is a prerequisite for transcription.
Identifier: GO:0097550
Synonyms: DNA-templated transcriptional preinitiation complex; transcriptional pre-initiation complex; transcriptional preinitiation complex
Parent terms: is a protein-DNA complex
